Organism: Homo sapiens
Source: Harmonizome dataset Pathway Commons Protein-Protein Interactions
Set type: interacting protein
Association: protein-protein associations from low-throughput or high-throughput protein-protein interaction data
Measurement: association by data aggregation

Genes (124):
- ALYREF (Aly/REF export factor)
- ARID3A (AT-rich interaction domain 3A)
- ARID3B (AT-rich interaction domain 3B)
- ASPH (aspartate beta-hydroxylase)
- ATP6V1H (ATPase H+ transporting V1 subunit H)
- CMAS (cytidine monophosphate N-acetylneuraminic acid synthetase)
- CNBP (CCHC-type zinc finger nucleic acid binding protein)
- CREB1 (cAMP responsive element binding protein 1)
- CREB3L4 (cAMP responsive element binding protein 3 like 4)
- CREBBP (CREB binding lysine acetyltransferase)
- DDB1 (damage specific DNA binding protein 1)
- DDB2 (damage specific DNA binding protein 2)
- DECR2 (2,4-dienoyl-CoA reductase 2)
- DNAJC9 (DnaJ heat shock protein family (Hsp40) member C9)
- EP300 (EP300 lysine acetyltransferase)
- FBL (fibrillarin rRNA 2'-O-methyltransferase)
- FN1 (fibronectin 1)
- FOXK1 (forkhead box K1)
- GLUD1 (glutamate dehydrogenase 1)
- H1-0 (H1.0 linker histone)
- H1-10 (H1.10 linker histone)
- H1-2 (H1.2 linker histone, cluster member)
- H1-4 (H1.4 linker histone, cluster member)
- H1-5 (H1.5 linker histone, cluster member)
- H4C6 (H4 clustered histone 6)
- HERC1 (HECT and RLD domain containing E3 ubiquitin protein ligase family member 1)
- HMGA1 (high mobility group AT-hook 1)
- HMGA2 (high mobility group AT-hook 2)
- HMGB2 (high mobility group box 2)
- HMGB3 (high mobility group box 3)
- HNF1A (HNF1 homeobox A)
- HNF4A (hepatocyte nuclear factor 4 alpha)
- HNRNPA0 (heterogeneous nuclear ribonucleoprotein A0)
- HNRNPAB (heterogeneous nuclear ribonucleoprotein A/B)
- HNRNPD (heterogeneous nuclear ribonucleoprotein D)
- HNRNPDL (heterogeneous nuclear ribonucleoprotein D like)
- HNRNPU (heterogeneous nuclear ribonucleoprotein U)
- HSPA1B (heat shock protein family A (Hsp70) member 1B)
- HSPA8 (heat shock protein family A (Hsp70) member 8)
- KIFC1 (kinesin family member C1)
- KPNB1 (karyopherin subunit beta 1)
- LIG3 (DNA ligase 3)
- LYZ (lysozyme)
- MACF1 (microtubule actin crosslinking factor 1)
- MAF (MAF bZIP transcription factor)
- MED12 (mediator complex subunit 12)
- MGME1 (mitochondrial genome maintenance exonuclease 1)
- MPG (N-methylpurine DNA glycosylase)
- MRPS23 (mitochondrial ribosomal protein S23)
- MSH2 (mutS homolog 2)
- MSH3 (mutS homolog 3)
- MSH6 (mutS homolog 6)
- NFAT5 (nuclear factor of activated T cells 5)
- NR5A1 (nuclear receptor subfamily 5 group A member 1)
- PARP1 (poly(ADP-ribose) polymerase 1)
- PARP2 (poly(ADP-ribose) polymerase 2)
- PNKP (polynucleotide kinase 3'-phosphatase)
- POLG (DNA polymerase gamma, catalytic subunit)
- POLR1C (RNA polymerase I and III subunit C)
- POLR2E (RNA polymerase II, I and III subunit E)
- POLR2H (RNA polymerase II, I and III subunit H)
- POLR3A (RNA polymerase III subunit A)
- POLR3B (RNA polymerase III subunit B)
- POLR3C (RNA polymerase III subunit C)
- POLR3D (RNA polymerase III subunit D)
- POLR3E (RNA polymerase III subunit E)
- POLR3F (RNA polymerase III subunit F)
- POLR3H (RNA polymerase III subunit H)
- POU2F1 (POU class 2 homeobox 1)
- PRKACA (protein kinase cAMP-activated catalytic subunit alpha)
- PRKDC (protein kinase, DNA-activated, catalytic subunit)
- RBM39 (RNA binding motif protein 39)
- REPIN1 (replication initiator 1)
- RFC1 (replication factor C subunit 1)
- RFC2 (replication factor C subunit 2)
- RFC3 (replication factor C subunit 3)
- RFC4 (replication factor C subunit 4)
- RFC5 (replication factor C subunit 5)
- ROCK1 (Rho associated coiled-coil containing protein kinase 1)
- RPA1 (replication protein A1)
- RPA2 (replication protein A2)
- RPA3 (replication protein A3)
- RPL17 (ribosomal protein L17)
- RPL23 (ribosomal protein L23)
- RPL23A (ribosomal protein L23a)
- RPL24 (ribosomal protein L24)
- RPL31 (ribosomal protein L31)
- RPL35 (ribosomal protein L35)
- RPL38 (ribosomal protein L38)
- RPS10 (ribosomal protein S10)
- RPS11 (ribosomal protein S11)
- RPS15A (ribosomal protein S15a)
- RPS23 (ribosomal protein S23)
- RPS25 (ribosomal protein S25)
- RPS26 (ribosomal protein S26)
- RPS3 (ribosomal protein S3)
- RPS4X (ribosomal protein S4 X-linked)
- RPS4Y2 (ribosomal protein S4 Y-linked 2)
- RPS6 (ribosomal protein S6)
- RPS7 (ribosomal protein S7)
- RUNX2 (RUNX family transcription factor 2)
- SET (SET nuclear proto-oncogene)
- SMAD2 (SMAD family member 2)
- SMAD3 (SMAD family member 3)
- SMARCA5 (SNF2 related chromatin remodeling ATPase 5)
- SMARCAL1 (SNF2 related chromatin remodeling annealing helicase 1)
- SPEN (spen family transcriptional repressor)
- SRP14 (signal recognition particle 14)
- SRP9 (signal recognition particle 9)
- SSB (small RNA binding exonuclease protection factor La)
- SSBP1 (single stranded DNA binding protein 1)
- SUB1 (SUB1 regulator of transcription)
- TFAM (transcription factor A, mitochondrial)
- TFPI (tissue factor pathway inhibitor)
- TOP1 (DNA topoisomerase I)
- TRAF2 (TNF receptor associated factor 2)
- TRMT6 (tRNA methyltransferase 6 non-catalytic subunit)
- UBC (ubiquitin C)
- XRCC1 (X-ray repair cross complementing 1)
- XRCC5 (X-ray repair cross complementing 5)
- XRCC6 (X-ray repair cross complementing 6)
- YBX1 (Y-box binding protein 1)
- YBX3 (Y-box binding protein 3)
- ZBTB7A (zinc finger and BTB domain containing 7A)

Gene list: SOX9
SRY (sex determining region Y)-box 9. The protein encoded by this gene recognizes the sequence CCTTGAG along with other members of the HMG-box class DNA-binding proteins. It acts during chondrocyte differentiation and, with steroidogenic factor 1, regulates transcription of the anti-Muellerian hormone (AMH) gene. Deficiencies lead to the skeletal malformation syndrome campomelic dysplasia, frequently with sex reversal. [provided by RefSeq, Jul 2008] (NCBI Entrez Gene Database, 6662)
Link: http://www.ncbi.nlm.nih.gov/gene/6662
